# PLSCR1 (phospholipid scramblase 1)

Organism: Homo sapiens
Source: ChEA3 tissue library, innate immunity
Content: genes co-expressed with the factor in samples of this tissue

Co-expressed genes (300):
CMPK2, IFIH1, MX2, HERC5, HERC6, DTX3L, IFIT3, IFI44, DHX58, XAF1, PARP14, EPSTI1, IFIT5, TDRD7, USP18, DDX60, HESX1, STAT2, OAS1, PHF11, BLZF1, RNF19B, RTCB, TRIM5, CGAS,
OASL, NMI, SP100, TOR1B, RIGI, PARP9, RTP4, ZNFX1, GCH1, MX1, IL10RA, GS1-114I9.3, IL15RA, PNPT1, MASTL, DYNLT1, APOL6, CNP, PARP12, PML, IFIT1, XRN1, ZNRF2, TMEM106A, SLAMF7,
RSAD2, TRIM26, CASP4, CMTR1, IRF2, N4BP1, SERPINB9, PI4K2B, TRAF3IP2, OAS3, NAMPT, IFI35, TNFAIP3, SHFL, HDX, NCOA7, MEFV, CR1L, CASP10, TRIM22, PDGFRL, OAS2, CYRIA, RP2, FBXO6,
SP140L, STAT4, HLA-F, LAP3, RELA, CD38, SAMD9, TMEM62, RNF144B, PNRC1, ATP10A, CASP5, ATXN7L1, HELZ2, VRK2, TAP1, BTN2A1, RIN2, DDX60L, NBN, LILRB2, RPS6KC1, ELK1, MICB, IFIT2,
GPR132, STOM, LIMK2, AQP9, PDE4B, LYSMD2, UBE2L6, STAT3, DCP1A, NT5C3A, MOV10, SLC9A8, ABI1, GTPBP1, IL7, GBP1P1, TRIM34, CASP7, LYN, RIPK1, IFIT1P1, PELI1, NECTIN2, XXBAC-BPG541D20.6, ZNF277,
TRIM21, UBE2Z, NDST2, CYLD, TNFSF13B, XBP1, CDC42EP2, SLFN12, TMEM50A, TICAM2, IDO1, ELOVL7, STX17, TNIP3, TRIM14, PTPN1, GBP1, XXBAC-BCX360G3.2, XXBAC-BPG554J19.2, NFKB1, ARHGEF11, RP11-12A2.1, DENND5A, ACOT9, RHBDF2,
TRIM25, TP53INP2, BATF2, PANX1, SP110, B4GALT5, MCOLN2, EIF2AK2, CD274, TLK2, BLVRA, CDC73, ANO7L1, BAZ1A, GRAMD1A, AIM2, PRLR, GPR141, C3orf38, PATL1, IL15, SOD2, AZI2, GBP2, GTF2B,
LILRB4, SLC25A28, NOCT, ACOD1, ELF4, CD80, BCL2A1, TMEM140, ZC3HAV1, TNFSF10, IFITM3, TENT2, SLC41A2, IL27, RNF114, RBM7, ELMO2, APOL1, ADGRE1, DRAM1, HCG4P11, CFLAR, HAPLN3, PTPN2, TLDC2,
NUP62, GBP4, HIF1A, GMPR, TBK1, ARL5B, SMTNL1, RAPGEF2, GBP3, JAK2, HS3ST3B1, RBM43, RGL1, MAP3K8, CD48, ISG20, PCGF5, ZHX2, HLA-K, PFKFB3, SERPINB1, RBCK1, INTS12, OTUD4P1, FUT4,
NAPA, USP15, TRAF1, PRPF3, CHRNB1, SIGLEC1, ZBTB42, CFB, GORAB, GK, WBP4, PLEKHF2, HIVEP2, HMGN2P46, LCP2, PSTPIP2, KLF9, SPMIP4, RUBCN, ABTB2, CTNNBL1, TAP2, PLAGL2, LILRB3, TNIP1,
AC112198.1, PPP3CC, ETV7, ARID5A, CLEC4D, NFKB2, RDH14, RNF31, TNFAIP6, TNFAIP8, NOD1, STX11, FSD1L, DENND4A, N4BP2L1, PRXL2C, BTG3, ERO1B, KCTD14, PARP10, CHMP5, EXT1, AMBRA1, TRANK1, PLA2G4A,
NOD2, MLKL, MET, CBLN3, PTGIR, PHACTR4, FBXO39, TMEM268, BRCA2, HBP1, RNF149, RP11-686D22.3, AC013444.1, PARP11, MCTP1, TICAM1, ZC3H12A, PTGES3P1, LILRA5, SLFN5, APOL2, BTN3A3, LILRB1, TNFAIP2, DSE
